FOXA3 (forkhead box A3)
Homo sapiens, ChEA3, GTEx co-expression library

Content: the 300 genes whose expression follows the factor's most closely across GTEx samples

Co-expressed genes (300):
FOXA2, HNF1A-AS1, LINC00261, PGCKA1, AKR7A3, HNF1A, HPN, AKR7L, LINC00543, STARD10, ARSL, PALM3, LSR, SLC43A1, SERPINA4, PBLD, RAB17, ONECUT1, SLC39A5, MAP3K21, SLC41A2, ARSD, DNAJC22, ZFPM1, PXMP2,
LINC02532, SLC37A4, NR5A2, TMEM97, ERICH5, SARDH, TIMCC, UNC5CL, GJB1, SEC16B, CACFD1, FAM3B, ACTR3C, CMTM8, SPINK1, KRTCAP3, PLPP6, ERO1B, EPB41L4B, NR0B2, BAIAP2L1, NR2F6, SGK2, MNX1-AS2, DCAF11,
RRBP1, ZNF69, SYVN1, F11, RNF128, TM4SF4, CBS, LINC01942, GPR39, SMPDL3B, ABCC6, SERP1, UGT2B15, ACP2, SLC17A4, SRPRA, CHDH, A1CF, ANXA4, P4HB, HSD17B2, DAP, SRPRB, EVA1A, PRDX4,
MIA2, SLC67A2, LLGL2, SIDT2, GPRC5C, TMED6, SLC35D2, MPST, TPRN, HNF4A, IQGAP2, SLC39A14, SLC33A1, TTC38, PRR15L, CYP3A5, LGR4, AKR1A1, ADH1C, DDT, STEAP3, SMIM22, KRT18, MOGS, SCLY,
PLPP5, ASL, SPR, MBL1P, DMRTA1, GATM, ALG5, MNX1, FKBP11, SEPHS2, AFMID, MARVELD2, CLPTM1L, SEC61B, PDIA2, CYB5A, TRIM50, PDX1, HOMER2, GOLT1A, RNF186, KIRREL2, PTF1A, SEPSECS, SEL1L,
TOM1L1, SEMA4G, KLK1, PRSS16, SLC35D1, TST, CDC42EP1, RBPJL, COG3, COASY, XYLB, CFTR, TOX3, RASSF6, HMGCL, PHETA1, LARP1B, SLC38A3, TMED2, VAV2, CPB1, CEL, FZD5, SLC25A10, HSD17B8,
HABP2, XBP1, C5, SLC25A5, EXOC3L4, MUC6, IGFALS, GALE, EDEM3, ELAPOR1, DECR2, FGL1, JTB, TMUB1, CRACR2B, HMGCS2, RASEF, CELA3A, EPHX2, SYCN, TECPR1, TPST2, SERPINI2, GPX2, SLC50A1,
LINC00365, SHPK, BHLHA15, ALG2, PLA2G1B, GLS2, PDIA5, CPA1, CTRB1, IL22RA1, PCBD1, PRSS3, SCTR, TMEM220-AS1, RASSF7, ABCC6P2, SLC44A3, CIAO2A, KCTD14, CGN, CLPS, TMEM238, PNLIPRP1, GSTA2, SSR4,
SLC25A15, CELA2A, FAM174B, CTRL, FBP1, ODR4, SGSM3, ZKSCAN1, PRSS1, CHST4, LNX2, GCKR, DDTL, SEC61A1, ALDH1A1, COMTD1, SCP2, ACY3, CELP, PGAP6, CYP2C18, CELA2B, SLC38A10, HGD, CPA2,
ACAA1, TMED9, MAT1A, CCNC, SERPINA6, POU5F1, ABCC6P1, TFR2, PYCR1, TMEM220, CTRC, RHOXF1P1, LPCAT3, ERP29, DHTKD1, FOXP4-AS1, ERP27, TTR, HERPUD1, CREB3L1, XPNPEP1, TMEM51, FUT1, CELA3B, SLC25A13,
ANXA10, TMED11P, GCAT, LBX2-AS1, CCDC198, SLC4A2, AMBP, ANG, CASP6, ABHD2, MECOM, CRYZ, NADK2, GAS2, AUP1, LINC01829, MTARC2, SYNPR-AS1, DPAGT1, C11orf52, COA3, MUC1, PLIN5, MPDU1, UBA5,
ITIH1, GPT2, CTRB2, HAAO, SERPINF2, FMO5, ITIH4, AQP12B, A4GNT, GIPC2, C4BPB, CYP2C9, SH3YL1, TMEM92, HPN-AS1, TP53INP1, GLYCTK, ASGR1, GGCX, GNMT, MNX1-AS1, A1BG, KLC4, EIF2AK3, DBH-AS1
